Gene set: intermediate stratum of m1AL
Species: Mus musculus (genes given as human orthologs)
Database: Harmonizome dataset Allen Brain Atlas Adult Mouse Brain Tissue Gene Expression Profiles
Set type: tissue
Association: gene-tissue associations by differential expression of gene across tissues
Measurement: gene expression by in situ hybridization

High expression (1050):
P4HB, SLC38A11, ANAPC16, HPGD, SAMM50, C12orf57, CDH19, EDNRA, LTBP4, PIAS2, COL4A6, NSF, GNAT1, BMP2, IL2RA, OR1M1, RBM41, RNASE12, RAD9B, BCAS1, SHBG, CPB2, SLC6A13, SERPINB13, MAD2L1BP,
GPR15, TRIML1, LGALS4, TMEM64, KHNYN, PFN4, SPIC, COMMD1, ZNF35, CD14, USP4, ADAM20, PHAF1, SMIM1, STMND1, NEMP2, DCAF6, FCGRT, CES3, HPSE, RPS27L, ZC3H7B, RUMY1, ORMDL1, C1QC,
CSF2RA, CPA4, MOCS3, SPATA21, FPR2, RAD51D, RAB33A, NAA30, FAM180A, NT5C2, ZNF627, PDCD2L, C11orf86, B4GALT3, CASP4, KNL1, GNA12, ALDH1A2, COPZ2, MICALL2, PRF1, NXNL2, COL1A1, PARP10, OVCA2,
DKK1, EFNA2, CKMT2, SLC22A8, OR3A3, OR1J1, SLC30A1, SEMA3F, IFI35, EDN1, ZNF711, SCAF11, MYLIP, KRT36, XDH, SLC16A13, LIPK, SPINT4, RPE65, MOS, CEL, CATSPERB, MRGPRX1, EIF3L, SLC27A3,
FIGNL1, BTBD7, TSPAN8, COLEC12, ITGA11, HAUS3, SEPTIN12, NOTCH3, RNF122, BMP5, FITM1, MRC1, GATA4, TRAPPC6A, TNFSF15, OTUD6A, C1orf185, JRKL, CFAP74, SLC35D4, SEC14L3, TNFSF4, NMI, COL1A2, SUPT5H,
PROS1, FBXW5, TPM3, TMEM240, WDR44, NR1H3, PLD4, HP, LRP4, PRG2, COMTD1, TMOD4, FBH1, PEX12, ARHGEF39, RNF8, COXFA4L3, RNF141, COX17, FHIT, CSRP3, SBF1, SP6, RHOH, BLOC1S4,
UBE2L6, CEP128, AIRIM, CAPRIN2, MYL9, ANKRD53, SCYL3, MICB, CLPSL2, IER5L, SLCO2A1, C4orf36, KRT75, SLC30A8, RAB33B, POP7, WNT3A, RMP64, OLFML3, ZFP36, AEBP1, S100A6, PRKAG3, TMEM221, INKA1,
ITGB7, MYO3B, SNX4, ANGPTL3, GRAMD2A, ATP2C1, ZSWIM4, YWHAG, REG4, VSTM4, NID1, SMPDL3B, FAM151B, LRRC39, MARVELD1, TAAR2, KCTD19, GASK1B, BLOC1S5, TSPOAP1, SLC6A12, RFT1, UTP4, MAD2L1, BMP4,
SCX, LRRC19, VAMP7, PIWIL4, DHTKD1, RNASE9, RPP40, RNF111, PNMA3, CCR8, TYW1, SLC13A3, ARSI, TNFRSF18, MMP10, PP2D1, HAS1, BLZF1, CARD11, CYSRT1, OR6F1, PRR23A, UBD, LY6G6D, TYK2,
BARX1, MPPED2, AKAP3, VTN, CALHM5, TACC3, PIGN, ASIC3, GJB6, C16orf95, RARG, MLLT6, NAT8, OR8H1, SLC25A45, ZIC3, UGT3A1, FAT4, TRIM71, NRL, ZNF317, PRPF4, LOC152586, GXYLT1, SERPINH1,
AXDND1, IL24, CENPU, MRRF, TCHHL1, ZNF567, SLC34A3, MEI4, KATNA1, TXNDC2, TERF2IP, SENP2, MYF6, LYG1, TNS3, EEPD1, CENPI, IKZF4, SLC26A11, LRMDA, AMDHD1, KLHL42, RBPJL, THBS2, MFNG,
CNGA1, LRIG3, RLIG1, FDX1, ARHGAP30, NKAIN3, AAMDC, CYBA, RNASE10, PARP12, CA3, SOCS4, CFL2, ACKR5, STOML3, PRSS58, JMY, ZNF496, DIAPH3, STK33, HNRNPM, CCDC14, AMN, OR51A7, UNC45B,
ST8SIA6, DUSP18, KRT76, NCBP2, GRN, FBXO24, PALLD, C19orf18, FIBIN, TBX4, VEZF1, NUFIP2, SPAG4, COL13A1, TBC1D5, KIF4A, SMC2, LDLRAP1, TXK, MNT, NR2E3, ITIH2, MRC2, RHBDL2, PDE3B,
CTSF, CTRB2, ATP13A5, SAR1A, NIM1K, MBTD1, GRP, SPIDR, LOC100129520, KCTD13, CD3D, MYOC, CNOT6, ITM2A, PRELID2, ACTL9, ACE2, ADGRF4, SERPINA12, NEUROD4, RIGI, P3H2, AP1S3, RPL37, TLL1,
PDCD1, MATN4, ZPLD1, OR13A1, TRIM6-TRIM34, SERPINB12, ZNF691, C16orf90, TSGA10IP, SLC13A4, SPINT1, LCP2, PRX, HDX, DESI1, PARP14, ZNF583, RTL4, PLAG1, VWF, LAMC1, CCDC158, FGFBP3, ELL3, CAPS2,
PDXP, SGK2, EPYC, TXNDC8, BTC, TCF12, CALCRL, TGIF2, PYGL, FSCN3, TPX2, TMEM82, KPLCE, PRPH2, CCDC51, MMP21, FAM174A, CYB5R2, OR13D1, BPTF, MITD1, TTC21B, ICAM2, FANCD2, PEAR1,
PPIF, ACYP1, UBAC1, ARHGAP6, DPY19L4, FABP12, CES4A, OR1L6, CFAP119, FANCC, RALBP1, OR4D5, C12orf56, MUC5B, FAM89A, ACTRT3, CAVIN1, VSX1, EGFL8, KLB, LAPTM4A, SPARC, MYADML2, GPR141, CHD1,
CSTF3, MVP, IL18R1, HUS1, TRIM68, CPED1, CCDC166, BPGM, FOXD1, TLR2, KDM3B, THBD, TBX19, TNFRSF1A, FCER2, LY9, MYLK, SLAIN2, IL33R, ARG2, SLC6A20, CFAP20DC, BCL2L15, RWDD4, APOA5,
MED1, CMBL, DOK2, OSER1, TRAM1, DUOXA2, CIP2A, PCNX1, SPICE1, CLP1, SERPINB4, FREY1, SYPL2, SELENBP1, ARL1, HEPH, CYB5D2, DDX6, SLC71A2, NLRP12, TAOK2, RPL7, CLIC1, MAP3K6, ADGRD1,
PLAT, LAMC2, MMP28, RBL2, LRRIQ3, NCBP3, ITGA5, CTSE, LGSN, MYO1F, NXT2, TTC7A, PRDM11, LCT, PTF1A, MPV17L2, DNMT3B, XPA, ENPP1, CAPN13, CCDC121, MMP27, BGN, A4GALT, ZFYVE19,
SIX1, TAF3, EIF2B1, CCN2, RRP9, SPO11, MXRA8, GLDN, LCN2, C2CD4A, TINAGL1, ZBTB17, PDGFRA, TIFA, SUN5, SLC7A11, CFH, RSL24D1, GDF2, DDX4, EFCAB9, PYGB, UCP1, TOE1, CD177,
LAMP2, SLC19A1, TCIM, FCMR, OR2AG1, GCM1, ARL9, NDC80, VCAM1, MST1, TEX13A, NMNAT1, FAM47A, DPYS, OR5I1, LAMA1, GLI2, LRP5, DHRS1, LRRC25, CD84, PGPEP1, EDEM3, SEMA4C, ABCA12,
TXNDC16, RAG1, UPP1, STK40, OR7A17, KIAA0825, INTS14, UBL4B, FKBP5, GON4L, GATAD2A, TRNAU1AP, CNTNAP1, WIPI1, HK3, CCL20, CHRNA10, PASK, TMT1B, GULP1, SYTL3, ITGB1, C1QTNF2, CHRNE, TRMT44,
SP110, VPS51, TRIM8, ZNF580, EEF1D, GFOD2, PKIB, UACA, ZKSCAN2, TMEM52B, FN1, C3, PTER, ISYNA1, EGFL7, KPNA4, SEPTIN14, SLC25A10, KLHDC8B, MCM6, SYCP1, IRGM, MDK, CD300A, NID2,
SHMT2, GJB4, CAD, PPA2, HEPACAM2, NUP160, FBXL9P, ATP5MC1, UQCC6, IRF7, PARP3, SLC15A1, ZDHHC16, GBP6, KCNMB2, MAB21L4, P2RX1, ZFYVE26, DENND6A, CXCR5, LRRFIP1, NHLRC2, CP, SPATA22, RBM48,
ABCG8, ANKMY1, IL18BP, RBAK, CLEC12B, POLD1, IFI16, FRRS1, DRC11, C15orf61, TCF19, P2RY12, OXLD1, GPR65, SOX14, PTPRE, COL12A1, MFAP5, WDR11, SLC12A7, LY86, TOX, B3GALT1, RAB21, TMPRSS11D,
FEN1, SRGAP1, ZNF449, BTN2A2, SLC41A2, ABCA9, UTP15, SFRP5, ZNF174, ITGBL1, PTGDS, COPS7B, MCOLN2, CDC14B, SPATA19, JMJD6, SMC4, CHST6, UVSSA, DMRTB1, GRIN1, SDR9C7, SYAP1, MACC1, ADAD1,
WNT5B, PPP4R3B, CREB5, WDR73, YBX3, GRXCR1, ZNF648, RASL12, CEMIP, IL12RB2, PKIA, BFSP1, ARPC5L, NIBAN2, NYX, CFB, DECR1, YOD1, GSTM5, PRKAA2, NEUROD6, GBGT1, LYSET, TMEM41A, KRT79,
NPHS2, HMGB4, GRTP1, ADAMTSL1, LCA5L, MEX3A, CPSF4L, GLIS1, ARHGAP28, CFAP184, UBTD1, ST3GAL6, CLDN17, CDH16, NIPA2, PLCZ1, RFX4, CHST11, EFEMP1, CSHL1, ADRA2C, MTG2, LILRA5, F13B, XCR1,
FER1L5, MRI1, MET, METTL16, TMEM267, HIGD1C, GNGT2, TBX22, LEPR, KIRREL1, LRRC56, TKFC, SLC25A20, CIITA, CLIC4, SIX3, LIMA1, NINL, SLC22A13, ADAMTSL4, LPAR1, ZDHHC6, NPM3, DCHS1, SLC34A2,
MYO1D, NQO2, RNF135, MSANTD1, EYA2, ZNRF2, THOC1, ENDOG, MMP23B, PTPRB, DRAXIN, ANGPT4, THAP7, TTLL1, ALOX12, ANKRD22, KLF2, CCR1, LGALS3BP, CD163, SERPINE1, IL7, BCLAF1, FAM90A1, MZT1,
NOP2, CECR2, HS1BP3, ANKRD9, C16orf78, MAGEE2, AOAH, CHP2, CCN5, ANGPTL2, ARRDC3, ENG, AIFM1, UGT1A4, USP18, C15orf40, PXMP4, ITGB2, TRMT13, CSN3, ARHGEF6, NCEH1, MEOX1, SPP2, LCN12,
CSAD, TNFAIP2, POF1B, APOE, SLC43A1, FZD2, ATR, GJB2, PPIA, SFTPC, ARRDC5, DUS2, NR3C2, MMP8, PIP4P2, DPP3, FKBP7, ALOXE3, RPL12, CYP2C9, CSRP1, ESAM, IGFBP2, RAD9A, TREX2,
HEPHL1, TSEN2, GGN, RASL10A, GJA1, FYCO1, GOLT1B, BMP6, PDCL, KCNA10, PGK1, PKHD1L1, SDHAF3, EXOC3L4, SLC25A26, DNASE1L3, DTD2, MTCL3, SEPTIN6, RPP25, PRR16, SYDE1, TBC1D12, PHLDB2, MSN,
CNOT3, TOGARAM1, BNC2, LZTR1, PCDHGC4, GPR39, PTPN21, ICOS, KLRG2, PLA2G2D, CDCA5, TSPO2, MAD2L2, IL10RA, FGD4, SHLD2, CNDP1, SERPIND1, ECI1, OR10C1, TRIM55, ACTA2, PGM5, SLC7A2, SYCP2,
MUSTN1, AMZ1, GARIN1B, IL10, DENND1C, RASSF7, ZNF518B, TOR1B, DRAM2, PHF10, APOA2, MMUT, PLCG1, ABCC8, AP2M1, CRELD2, RRAS2, ZMAT1, CBLN2, TEX55, AMD1, LCAT, INTS4, ADGRA2, FGD6,
PHEX, HINFP, FCGR2A, TGFB1, PRMT6, EDNRB, WNT5A, SAMD4A, TMEM217, KLF5, RSPO1, ZSWIM6, SLMAP, VSIG8, PCGF3, FGFBP1, JHY, AK3, PNPLA3, RAI2, PRDM6, C2, ADAM12, CA9, GGT7,
MMS22L, ZNF778, BST1, PCOLCE, NAA16, L3MBTL1, NAA20, IKZF5, MYNN, NEU2, TOP2A, FBXO16, KLHL32, ARK2N, ZMIZ1, HAUS7, ARR3, CTSC, SLC2A1, LTV1, MTR, TIPARP, GANAB, SPSB1, PMS2,
DCLRE1C, WDSUB1, LARP7, CNN1, WNT9A, SH3BP2, SCGB1A1, CLRN1, RASAL3, RBP2, LPCAT3, GCAT, C1orf52, SETDB1, FGFR3, CD36, GSAP, UNC13C, OR10S1, KIF27, NEK6, FZD5, LAT, RENBP, SPINK5,
TBATA, GPX5, DHX16, NFX1, URB2, SLC3A1, HVCN1, KCNJ8, ACOT4, PUDP, MIEF2, MBD3L1, PLCXD2, OPALIN, ATL3, RTN4IP1, RIPOR3, FAM110C, SPG7, STX19, ANKRD12, OCA2, DSE, APOC4, KMO,
PIGV, FUCA1, EXD1, SLC16A9, GALE, RNF216, RANGAP1, RNASE11, CHAT, EIF3E, GPAA1, NAGS, KRT15, INTS15, GXYLT2, FBXO43, FOXH1, ITK, ZIC2, CNBD2, CYP4F22, STAP2, MYOM2, SASH1, ASTL,
ANTXR2, MGAT4C, TATDN2, FABP4, MRPL24, SLC27A1, ANTXR1, MYLK4, DUSP23, TIFAB, RHPN1, NAALADL2, COL8A2, AHNAK, RPRD1A, ATP4B, E2F1, REEP3, ISLR, DESI2, TEAD2, CRNKL1, UBALD2, ACAP1, ANKEF1

Low expression (547):
WDPCP HMGXB3 PCYT1B HS3ST2 FSD2 KRT14 C22orf23 SLC35D2 CEP295NL METTL23 NAGK XIRP2 RAB5C ACTL6A SLC25A31 DACH2 CYB561D2 SPEF1 B3GAT3 SPRR1A LRRC34 ZNF592 DNAJB7 NHEJ1 LARS2
DERL3 MOSPD2 LHFPL1 ATG12 EME1 IRF8 MIEN1 ONECUT2 HYPK SH3PXD2A RBKS EDEM1 SMIM5 ANXA7 ZNF879 TMED3 GIMAP4 DNAH6 LOC728763 MORN3 AP1AR CAPN3 ARL6 RPP14 DEPDC7
MYBL2 TLX2 ZBTB21 TMEM62 PPP1R2 SELP C8G CASC3 ANKRD61 RIOX2 NDUFA7 PDIA2 USP16 LENEP CRX KNOP1 CETN3 INHBA PSMD13 NAB2 SUPT3H KRT17 CEPT1 CNOT2 TRPM5
HOXA2 TRIM39 ANKS3 TMPRSS7 ABHD12B IFT140 COL9A1 FPGS FAM135A ASB9 BIRC5 ZNF142 EPS8L1 LSM3 DNAJB4 DPH7 TAPT1 FCF1 DRAM1 ATOH8 LY6G6C LRIT1 AQP1 SNRPD3 UTP25
TBC1D23 GJA3 PRDM4 FABP3 BRD7 PGAP3 WLS ACVR1 BRI3 GPR75 HM13 KRT84 TCP11L1 FKBP11 PCDHB5 CHST10 HSD17B10 FABP1 CMPK1 POLDIP3 ME2 WDR46 PLA2G2E PEMT ADGRF1
COL2A1 PLAAT5 IBSP PPCDC ANKRD13D FOSB TRIM24 TRARG1 GYS1 C1orf115 AAR2 MORC2 KRTCAP2 LMX1B STX17 TAF1D ZBTB40 SIRT4 VMA22 C2orf42 CPSF4 TIGD4 NAT8B MPHOSPH9 COLEC10
SLC10A1 HACD1 PRKAB1 GPR180 PHYKPL MYCT1 SLC38A7 HUNK APOC2 PHF21B PLA2G4F ATG2A HAND1 HOXB13 CCL13 EIF2B4 SLC30A5 MAGEB16 CCDC178 H2AC15 MRPL37 FUT4 CUL5 FAM81B MRPS23
TLR8 FILIP1 LRRC8D EXOG CDK15 ATAD2B CC2D1B IKBKG ANAPC13 DUSP9 RPS6KA6 SRR GYG1 VEPH1 FANK1 SLC31A1 TRAF1 GATAD1 MOSPD1 EIF2A RNF19B CNTLN METTL9 XCL1 PILRA
SPRTN GNG10 TM7SF2 FHAD1 SLC17A2 MORN1 PDCD6 TOX4 MISO1 VCPKMT TADA2B C10orf88 SLC24A4 TONSL MRPS18B ZCWPW1 PHRF1 TSR3 NPB RIDA LSM10 LYPD3 LPCAT1 MIER3 ARK2C
E4F1 LMAN2L PIGF C11orf52 FFAR2 MARS2 FDXR BACE2 CSPP1 PYCR2 BORA POPDC2 RGS20 SALL3 TARM1 METTL14 CHAF1B TRMT11 DENND10 GUCY1B1 PRMT3 MAP9 ING3 BCORL1 SHPK
PURG STX3 PAK1IP1 EIF2S1 RALA URI1 DNAJB8 TMC4 SPATA18 SPATA31G1 ROS1 MSH2 SLC39A2 ASIC5 ODF2L SPOUT1 GPRIN2 CELA2A NTRK3 MALL PRLHR BTAF1 RIPK3 ATP1B4 KIF12
TIGD3 BBS1 WWP2 ZC2HC1B ATG16L1 PARPBP TSC2 SYNJ2BP C14orf180 MACO1 POLR3A CASK MFSD12 PROK2 CDKL1 CRYBG2 GUCD1 ZNF628 SPATA7 KNSTRN BHMT2 PRSS21 DHX29 ASB5 IFT22
GOLGA5 C1orf74 TCF15 DGUOK SYK MAPK1IP1L PTS FRMPD4 TMTC2 HCAR2 TVP23B BLTP3B LSG1 KRT18 ODAD3 PELI1 CPNE3 HOXB1 ZAN SMIM23 CHEK1 PARP4 TBX21 SRBD1 RPL35
TMCO6 ITFG2 PROSER1 IFIT1 EFNA5 ART5 HAUS4 PHF8 ANKRD39 NOP9 SCN4A EML6 BDP1 MAGEA11 TEAD4 HCRT SPMAP2 CLEC16A GAS2L1 KIF26A SLC7A5 CFAP69 APMAP SULT1C2 BRME1
PTRH2 MTIF3 GPR6 TMEM38B EID2B KLHDC9 LTC4S IARS2 DCAF15 SPCS2 WNT8B NPY2R XKR5 METTL18 CPNE2 PTP4A2 EEF1E1 MIA2 PCF11 CFAP58 NANP NR0B2 FASTKD2 LYZL6 WDFY4
NFAM1 GNB1L LRRC30 BARX2 SLC24A5 DCT SFTPA1 C2orf81 HOXB6 USP5 ENY2 PRIMPOL GTF3A CEBPE NUP210 TBC1D19 SLC10A4 SNX10 LIN28B KLHL15 MREG TRAF7 TMEM185A CAND2 LRRC27
PPP2R2B SOX21 SPN RPL7L1 MCM4 APOM GLI1 AEN ETFDH NME2 CATSPER1 PEX6 ADM EFHC2 OR7C1 CFAP300 ARHGAP15 PPM1J TBX2 GOLGB1 IFT27 GINS1 FNDC5 CD3E NCOA2
DRC10 TGM5 IRGC PTGER2 CDC73 DSC1 PRELID3B TYMP ECH1 MRPS11 ZFP3 GABRR2 STRN3 SGSM3 NDUFAF1 SERPINB2 ENTPD5 COQ8B ALDH1L2 DDX21 CLK2 SYNC MRPS28 DENND3 AGAP1
CYP24A1 WEE2 UFSP1 ATG14 PRKAR2A ASB7 PRSS50 HMCN1 RHBDF1 TECPR2 EPM2A DIAPH1 SHMT1 SSH2 LMLN MTO1 MGMT MCTS1 DNAJC16 TRPM1 TMEM54 CSN2 ZNF488 DND1 DDX47
CDV3 OXSR1 FNIP2 ACMSD TLR1 GPHA2 CEP126 STK11IP TNFRSF8 FABP5 SNAPC5 SNX13 SDHB E2F7 BTK BMP1 ALKBH2 YAP1 GALNT4 CASQ1 PIK3R3 IPO5 DRC2 CPVL PCIF1
AANAT RRAD SLC35F5 DMRTA1 TMEM247 CD300C RABGAP1L CEP89 TMEM80 IGLON5 THNSL2 WNT7A REV3L HOXB3 OR13C8 GPR82 ZNF672 ACP1 HFM1 PRDX2 OSM LRRC3B MIA3 DLGAP5 CCDC185
CS PAK6 ATG10 NDUFC2 CCDC180 LGR5 AGTRAP JUND P2RX4 HJV GPALPP1 ACP2 SPEG AGBL4 PLSCR4 WNT8A PCSK5 AARSD1 TNFRSF10A STK26 LRRC63 RIOK1
